Transcription factor: BAS1 (Bas1p)
Species: Saccharomyces cerevisiae
Database: TFLink, small-scale evidence

Targets (43):
- MUP1 (Mup1p): array technology/partial DNA sequence identification by hybridization,full identification by RNA sequencing,northern blot [Yeastract]; PMID 21119627, 26245832, 24170807, 15948949
- BDH1 ((R,R)-butanediol dehydrogenase): chromatin immunoprecipitation array,full identification by RNA sequencing,northern blot [Yeastract]; PMID 15343339, 26245832, 24170807, 15948949
- IDH2 (isocitrate dehydrogenase (NAD(+)) IDH2): experimental interaction detection [Yeastract]; PMID 21119627, 24170807
- GLY1 (threonine aldolase GLY1): array technology/partial DNA sequence identification by hybridization,chromatin immunoprecipitation array,tag visualisation by enzyme assay [Yeastract]; PMID 12399584, 21119627, 19224916, 24170807
- MET6 (5-methyltetrahydropteroyltriglutamate-homocysteine S-methyltransferase): chromatin immunoprecipitation array,chromatin immunoprecipitation assay,northern blot [GTRD,Yeastract]; PMID 12399584, 15948949, 15343339, 16709784, 20098497, 27924024 and 1 more
- MET3 (sulfate adenylyltransferase): array technology/partial DNA sequence identification by hybridization,northern blot [Yeastract]; PMID 22912562, 24170807, 15948949
- ADE8 (phosphoribosylglycinamide formyltransferase): array technology/partial DNA sequence identification by hybridization,chromatin immunoprecipitation array,chromatin immunoprecipitation assay,electrophoretic mobility shift assay,northern blot,tag visualisation by fluorescence [Yeastract]; PMID 22416120, 21119627, 12399584, 26245832, 15948949, 15343339 and 2 more
- PGK1 (phosphoglycerate kinase): array technology/partial DNA sequence identification by hybridization,experimental interaction detection,full identification by RNA sequencing [Yeastract]; PMID 21119627, 22912562, 26245832, 20385592, 24170807
- HIS1 (ATP phosphoribosyltransferase): array technology/partial DNA sequence identification by hybridization,chromatin immunoprecipitation assay,experimental interaction detection [GTRD,Yeastract]; PMID 21119627, 26245832, 20385592, 27924024, 24170807, 9822821
- HXK2 (hexokinase 2): experimental interaction detection [Yeastract]; PMID 21119627, 24170807
- ADE16 (bifunctional phosphoribosylaminoimidazolecarboxamide formyltransferase/IMP cyclohydrolase ADE16): array technology/partial DNA sequence identification by hybridization,chromatin immunoprecipitation assay,northern blot [Yeastract]; PMID 16215179, 20385592, 24170807, 15948949
- ADE4 (amidophosphoribosyltransferase): array technology/partial DNA sequence identification by hybridization,chromatin immunoprecipitation array,chromatin immunoprecipitation assay,full identification by RNA sequencing,northern blot,tag visualisation by enzyme assay,tag visualisation by fluorescence [GTRD,Yeastract]; PMID 22416120, 12399584, 21119627, 15948949, 17573544, 26245832 and 8 more
- ADE2 (phosphoribosylaminoimidazole carboxylase ADE2): array technology/partial DNA sequence identification by hybridization,chromatin immunoprecipitation array,chromatin immunoprecipitation assay,footprinting,northern blot,tag visualisation by enzyme assay,tag visualisation by fluorescence [GTRD,Yeastract]; PMID 22416120, 12399584, 21119627, 15948949, 8299166, 26245832 and 6 more
- ADE1 (phosphoribosylaminoimidazolesuccinocarboxamide synthase): array technology/partial DNA sequence identification by hybridization,chromatin immunoprecipitation assay,experimental interaction detection,full identification by RNA sequencing,tag visualisation by enzyme assay,tag visualisation by fluorescence [GTRD,Yeastract]; PMID 22416120, 21119627, 15948949, 26245832, 16215179, 20385592 and 4 more
- FLO9 (flocculin FLO9): northern blot [Yeastract]; PMID 24170807, 15948949
- SSU1 (Ssu1p): array technology/partial DNA sequence identification by hybridization,northern blot [Yeastract]; PMID 21119627, 20385592, 24170807, 15948949
- SHM2 (glycine hydroxymethyltransferase SHM2): array technology/partial DNA sequence identification by hybridization,chromatin immunoprecipitation array,chromatin immunoprecipitation assay,full identification by RNA sequencing,northern blot,tag visualisation by enzyme assay [Yeastract]; PMID 21119627, 12399584, 15948949, 26245832, 15343339, 20385592 and 6 more
- ACO2 (aconitate hydratase ACO2): experimental interaction detection,full identification by RNA sequencing [Yeastract]; PMID 21119627, 24170807, 26245832
- PIS1 (CDP-diacylglycerol--inositol 3-phosphatidyltransferase): full identification by RNA sequencing,tag visualisation by enzyme assay [Yeastract]; PMID 15755922, 24170807, 26245832
- GCV3 (glycine decarboxylase subunit H): array technology/partial DNA sequence identification by hybridization,chromatin immunoprecipitation array,chromatin immunoprecipitation assay,full identification by RNA sequencing,northern blot [GTRD,Yeastract]; PMID 12399584, 21119627, 15948949, 26245832, 15343339, 20385592 and 4 more
- SAM1 (methionine adenosyltransferase SAM1): northern blot [Yeastract]; PMID 24170807, 15948949
- MTD1 (methylenetetrahydrofolate dehydrogenase (NAD(+))): array technology/partial DNA sequence identification by hybridization,chromatin immunoprecipitation array,chromatin immunoprecipitation assay,tag visualisation by enzyme assay [GTRD,Yeastract]; PMID 12399584, 21119627, 15948949, 26245832, 15343339, 20385592 and 4 more
- ADE13 (adenylosuccinase ADE13): array technology/partial DNA sequence identification by hybridization,chromatin immunoprecipitation array,experimental interaction detection,full identification by RNA sequencing,tag visualisation by enzyme assay,tag visualisation by fluorescence [Yeastract]; PMID 22416120, 21119627, 12399584, 26245832, 15343339, 20385592 and 2 more
- IDH1 (isocitrate dehydrogenase (NAD(+)) IDH1): array technology/partial DNA sequence identification by hybridization,experimental interaction detection [Yeastract]; PMID 21119627, 20385592, 24170807
- QDR2 (cation transporter): northern blot [Yeastract]; PMID 24170807, 15948949
- URA1 (dihydroorotate dehydrogenase): array technology/partial DNA sequence identification by hybridization,experimental interaction detection,tag visualisation by enzyme assay [Yeastract]; PMID 21119627, 15948949, 20385592, 22379133, 24170807, 9822821
- ADE12 (adenylosuccinate synthase): array technology/partial DNA sequence identification by hybridization,chromatin immunoprecipitation assay,full identification by RNA sequencing,tag visualisation by enzyme assay,tag visualisation by fluorescence [GTRD,Yeastract]; PMID 22416120, 21119627, 15948949, 26245832, 20385592, 27924024 and 2 more
- ENO2 (phosphopyruvate hydratase ENO2): array technology/partial DNA sequence identification by hybridization,experimental interaction detection,full identification by RNA sequencing [Yeastract]; PMID 21119627, 20385592, 24170807, 26245832
- ADE17 (bifunctional phosphoribosylaminoimidazolecarboxamide formyltransferase/IMP cyclohydrolase ADE17): array technology/partial DNA sequence identification by hybridization,chromatin immunoprecipitation array,chromatin immunoprecipitation assay,experimental interaction detection,full identification by RNA sequencing,northern blot,tag visualisation by enzyme assay,tag visualisation by fluorescence [Yeastract]; PMID 22416120, 21119627, 12399584, 15948949, 26245832, 15343339 and 4 more
- ADE6 (phosphoribosylformylglycinamidine synthase): array technology/partial DNA sequence identification by hybridization,chromatin immunoprecipitation array,chromatin immunoprecipitation assay,full identification by RNA sequencing,tag visualisation by enzyme assay,tag visualisation by fluorescence [Yeastract]; PMID 22416120, 21119627, 12399584, 19528318, 26245832, 15343339 and 5 more
- GCV1 (glycine decarboxylase subunit T): array technology/partial DNA sequence identification by hybridization,chromatin immunoprecipitation array,chromatin immunoprecipitation assay,full identification by RNA sequencing,tag visualisation by enzyme assay [GTRD,Yeastract]; PMID 12399584, 21119627, 15948949, 26245832, 15343339, 20385592 and 4 more
- MDH2 (malate dehydrogenase MDH2): array technology/partial DNA sequence identification by hybridization,northern blot [Yeastract]; PMID 21119627, 20385592, 24170807, 15948949
- HIS7 (imidazoleglycerol-phosphate synthase): array technology/partial DNA sequence identification by hybridization,electrophoretic mobility shift assay [Yeastract]; PMID 8939895, 20385592, 24170807
- SNZ1 (pyridoxine biosynthesis protein SNZ1): array technology/partial DNA sequence identification by hybridization,northern blot [Yeastract]; PMID 21119627, 22912562, 24170807, 15948949
- HIS4 (trifunctional histidinol dehydrogenase/phosphoribosyl-AMP cyclohydrolase/phosphoribosyl-ATP diphosphatase): array technology/partial DNA sequence identification by hybridization,chromatin immunoprecipitation array,chromatin immunoprecipitation assay,experimental interaction detection,full identification by RNA sequencing,northern blot [Yeastract]; PMID 21119627, 12399584, 26245832, 15948949, 16215179, 20385592 and 6 more
- ADE57 (bifunctional aminoimidazole ribotide synthase/glycinamide ribotide synthase): array technology/partial DNA sequence identification by hybridization,chromatin immunoprecipitation array,chromatin immunoprecipitation assay,northern blot,tag visualisation by enzyme assay,tag visualisation by fluorescence [Yeastract]; PMID 22416120, 21119627, 15948949, 17573544, 26245832, 16215179 and 5 more
- PHO84 (phosphate transporter PHO84): array technology/partial DNA sequence identification by hybridization,chromatin immunoprecipitation assay,full identification by RNA sequencing,northern blot [Yeastract]; PMID 21119627, 22912562, 19528318, 26245832, 22379133, 24170807
- SOL3 (6-phosphogluconolactonase SOL3): experimental interaction detection [Yeastract]; PMID 21119627, 24170807
- GDH3 (glutamate dehydrogenase (NADP(+)) GDH3): array technology/partial DNA sequence identification by hybridization,full identification by RNA sequencing,northern blot [Yeastract]; PMID 21119627, 26245832, 15948949, 20385592, 24170807
- PGI1 (glucose-6-phosphate isomerase): array technology/partial DNA sequence identification by hybridization,experimental interaction detection,full identification by RNA sequencing [Yeastract]; PMID 21119627, 20385592, 24170807, 26245832
- ADE3 (trifunctional formate-tetrahydrofolate ligase/methenyltetrahydrofolate cyclohydrolase/methylenetetrahydrofolate dehydrogenase ADE3): array technology/partial DNA sequence identification by hybridization,chromatin immunoprecipitation array,experimental interaction detection,northern blot [Yeastract]; PMID 12399584, 15948949, 15343339, 20385592, 24170807, 9822821 and 1 more
- GLN1 (glutamate--ammonia ligase): tag visualisation by enzyme assay [Yeastract]; PMID 9749667, 24170807
- URA3 (orotidine-5'-phosphate decarboxylase): array technology/partial DNA sequence identification by hybridization,tag visualisation by enzyme assay [Yeastract]; PMID 21119627, 9822821, 24170807
